Anemia, Sickle Cell
Homo sapiens, Harmonizome dataset dbGAP Gene-Trait Associations

Set type: trait
Association: gene-trait associations curated from genetic association studies
Measurement: genetic association by data aggregation from genome-wide association and other genetic association studies

Genes (12):
UGT1A10, UGT1A3, UGT1A1, UGT1A7, UGT1A6, UGT1A5, UGT1A4, UGT1A9, UGT1A8, MCC, PHEX, ATP6V0A4
